mitotic chromosome centromere condensation
Saccharomyces cerevisiae S288C, Gene Ontology annotations

The cell cycle process in which centromere chromatin structure is compacted prior to and during mitosis.

Identifier: GO:1990893
Synonyms: mitotic chromosome condensation at kinetochore
Parent terms: is a mitotic chromosome condensation
Aspect: biological process
Evidence codes: IBA biological aspect of ancestor

Genes annotated directly (1):
- CSM1 (Csm1p): involved in, IBA
